# PD084093

Organism: Homo sapiens
Source: Probes & Drugs

Targets (4):
- PIK3CA (phosphatidylinositol-4,5-bisphosphate 3-kinase catalytic subunit alpha): biochemical pActivity 6.4
- PIK3CB (phosphatidylinositol-4,5-bisphosphate 3-kinase catalytic subunit beta): biochemical pActivity 9.0; cellular pActivity 6.72
- PIK3CD (phosphatidylinositol-4,5-bisphosphate 3-kinase catalytic subunit delta): biochemical pActivity 8.52
- PIK3CG (phosphatidylinositol-4,5-bisphosphate 3-kinase catalytic subunit gamma): biochemical pActivity 6.4
